Organism: Xenopus tropicalis
Source: Alliance of Genome Resources disease annotations
Evidence codes: IEA electronic annotation

Associated genes (1):
- pnpo: implicated via orthology, IEA based on PNPO (Hsa), pnpo (Dre), sgll (Dme)

Disease: pyridoxamine 5'-phosphate oxidase deficiency
A vitamin metabolic disorder characterized by vitamin B6 deficienc resulting in neonatal-onset of severe seizures that can be controlled with pyridoxal 5'-phosphate treatment that has material basis in homozygous or compound heterozygous mutation in PNPO on 17q21.32.
Identifier: DOID:0111329
Synonyms: PNPOD; PNPO deficiency; PNPO-Related Neonatal Epileptic Encephalopathy; Pyridoxal 5'-Phosphate-Dependent Epilepsy; pyridoxal phosphate-dependent seizures; pyridoxal phosphate-responsive seizures
Parent terms: is a vitamin metabolic disorder; is a epilepsy; is a Brain Hypoxia-Ischemia; is a Metabolic Brain Diseases
